Organism: Caenorhabditis elegans
Source: WormEnrichr library Coexpression Predicted GO Molecular Function 2018
Set type: genes predicted for the term from their co-expression with genes already linked to it

Genes (136):
aat-5, abt-2, abts-3, ace-2, amt-3, avr-14, avr-15, B0303.11, bar-1, best-24, C01C4.3, C04E12.4, C09D4.1, cal-2, cal-4, camt-1, ccch-1, cest-26, cka-2, ckk-1, ckr-2, clip-1, clp-4, cpna-5, daf-37,
dlk-1, dop-1, dop-2, dop-3, dop-5, eat-4, egl-15, egl-19, egl-21, exp-2, F10E7.9, F21D12.3, F22E12.1, fbxl-1, flp-11, flp-13, flp-18, flp-7, flp-9, gar-1, gar-2, gbb-1, gbb-2, gem-1, gnrr-4,
gpa-2, gpa-3, gpa-7, gpcp-1, H10E21.5, hif-1, ida-1, jnk-1, jun-1, kcc-2, kcnl-1, kcnl-2, kin-2, kin-29, klp-4, klu-2, kvs-3, lgc-39, lgc-50, lgc-56, lin-14, lin-18, marc-5, mdl-1, mef-2,
mgl-2, mgl-3, mrp-1, nac-3, ncx-4, npr-28, odr-10, pde-1, pde-4, pde-6, pdfr-1, pef-1, pept-3, pgp-10, pgp-11, pitp-1, plc-1, prk-1, ptl-1, saeg-1, sbt-1, scd-2, seb-3, shk-1, shl-1,
shw-1, slc-36.5, slo-2, sma-10, snt-4, snt-5, sod-4, swt-1, tat-2, tax-6, tig-2, tom-1, tpa-1, tps-1, trk-1, twk-17, twk-7, twk-8, tyra-3, unc-10, unc-103, unc-104, unc-13, unc-14, unc-2,
unc-36, unc-43, unc-49, unc-58, unc-7, unc-77, unc-80, unc-9, vhp-1, Y43C5A.3, Y70G10A.3

Gene list: bicarbonate transmembrane transporter activity (GO:0015106)
